bis(5'-nucleosyl)-tetraphosphatase (asymmetrical) activity
Candida parapsilosis CDC317, Gene Ontology annotations

Catalysis of the reaction: P(1),P(4)-bis(5'-nucleosyl)tetraphosphate + H2O = NTP + NMP. Acts on bis(5'-guanosyl)-, bis(5'-xanthosyl)-, bis(5'-adenosyl)- and bis(5'-uridyl)-tetraphosphate.

Identifier: GO:0004081
Parent terms: is a bis(5'-nucleosyl)-tetraphosphatase activity
Aspect: molecular function
Evidence codes: IEA electronic annotation

Genes annotated directly (1):
- HNT2 (bis(5'-adenosyl)-triphosphatase): enables, IEA
